microRNA set: retinoic acid biosynthetic process
Species: Homo sapiens
Database: miEAA, miRPathDB GO Biological process mature

microRNAs (1):
- hsa-miR-155-5p
